GO term: initiation-specific glycolipid 1,6-alpha-mannosyltransferase activity
Species: Candida albicans SC5314
Database: Gene Ontology annotations
Description: Catalysis of the transfer of an alpha-D-mannosyl residue from GDP-mannose to Man(8)GlcNAc or Man(9)GlcNAc via an alpha-(1->6)-D-mannosyl-D-mannose linkage to form Man(9)GlcNAc or Man(10)GlcNAc, respectively. This is the first step specific to the biosynthesis of the outer chain of yeast mannoproteins.
Identifier: GO:0033164
Synonyms: glycolipid 6-alpha-mannosyltransferase activity
Parent terms: is a alpha-1,6-mannosyltransferase activity
Aspect: molecular function
Evidence codes: IEA electronic annotation

Genes annotated directly (1):
- OCH1 (Och1p): enables, IEA
